Gene list: uptake of yolk defective WBPhenotype:0001762
Species: Caenorhabditis elegans
Database: WormEnrichr library RNAi Phenotypes WormBase 2018
Set type: genes associated with a phenotype

Genes (15):
- abi-1 (SH3 domain-containing protein)
- cdc-42 (Cell division control protein 42 homolog)
- cdt-2 (WD_REPEATS_REGION domain-containing protein)
- chc-1 (putative clathrin heavy chain 1)
- gex-2 (Cytoplasmic FMR1-interacting protein homolog)
- gex-3 (Membrane-associated protein gex-3)
- puf-5 (Pumilio domain-containing protein 5)
- puf-6 (Pumilio domain-containing protein 6)
- puf-7 (Pumilio domain-containing protein 7)
- rme-1 (Dynamin-type G domain-containing protein)
- vha-1 (V-type proton ATPase 16 kDa proteolipid subunit c 1)
- vha-13 (V-type proton ATPase catalytic subunit A)
- vha-4 (V-type proton ATPase 21 kDa proteolipid subunit c'')
- vha-8 (V-type proton ATPase subunit E)
- wve-1 (WH2 domain-containing protein;Wiskott-Aldrich syndrome protein family member)
